decreased protein localization to endoplasmic reticulum tubular network
Schizosaccharomyces pombe, PomBase single-locus phenotype annotations

A cell phenotype observed in the vegetative growth phase of the life cycle in which the localization of a protein to the endoplasmic reticulum tubular network is decreased.

Identifier: FYPO:0003778
Synonyms: decreased protein localisation to endoplasmic reticulum tubular network; decreased protein localization to endoplasmic reticulum tubular network during vegetative growth; decreased protein localization to ER tubular network; decreased protein localization to tubular ER; reduced protein localization to endoplasmic reticulum tubular network
Parent terms: is a abnormal protein localization to endoplasmic reticulum during vegetative growth

Genes whose perturbation gives this phenotype (3):
- rtn1 (reticulon Rtn1): rtn1delta (deletion, microscopy) PMID:20434336
- tts1 (tetra-spanning protein 1): tts1-4TM (partial_amino_acid_deletion, Not assayed or wild type, microscopy) PMID:25103238; tts1delta (deletion, microscopy) PMID:20434336; tts1-2TM-Cter (partial_amino_acid_deletion, Not assayed or wild type, microscopy) PMID:25103238; 2 more
- yop1 (ER membrane protein DP1/Yop1): yop1delta (deletion, microscopy) PMID:20434336
